phosphatidylinositol monophosphate phosphatase activity
Mus musculus, Gene Ontology annotations

Catalysis of the reaction: phosphatidyl-1D-myo-inositol monophosphate + H2O = phosphatidylinositol + phosphate.

Identifier: GO:0052744
Parent terms: is a phosphatidylinositol phosphate phosphatase activity
Child terms with annotated genes: phosphatidylinositol-3-phosphate phosphatase activity (13); phosphatidylinositol-4-phosphate phosphatase activity (5); phosphatidylinositol-5-phosphate phosphatase activity (2)
Aspect: molecular function
Evidence codes: ISO sequence orthology

Genes annotated directly (1):
- Synj2 (synaptojanin 2): enables, ISO

Further genes annotated to more specific terms (14):
- Fig4 (FIG4 phosphoinositide 5-phosphatase)
- Inpp5f (inositol polyphosphate-5-phosphatase F)
- Mtm1 (X-linked myotubular myopathy gene 1)
- Mtmr1 (myotubularin related protein 1)
- Mtmr14 (myotubularin related protein 14)
- Mtmr2 (myotubularin related protein 2)
- Mtmr3 (myotubularin related protein 3)
- Mtmr4 (myotubularin related protein 4)
- Mtmr6 (myotubularin related protein 6)
- Mtmr7 (myotubularin related protein 7)
- Pten (phosphatase and tensin homolog)
- Ptpmt1 (protein tyrosine phosphatase, mitochondrial 1)
- Sacm1l (SAC1 suppressor of actin mutations 1-like (yeast))
- Synj1 (synaptojanin 1)
